medial fin development (GO:0033338)
Danio rerio, FishEnrichr library GO Biological Process GeneRIF Predicted zscore

Set type: genes predicted for the term from their co-expression with genes already linked to it

Genes (86):
her4.2, zeb1b, hapln1a, dlx2a, tbx2b, meis1b, nr2f1a, fzd7a, snap25a, dlx6a, sfrp2, sp9, cdon, slc1a2b, igf2b, adgra2, boc, selenon, mmp14a, ccdc136b, shox, nanos1, fzd2, col2a1b, dlx1a,
ackr3b, fgfr2, hand2, en2a, wls, gli2a, ntn1b, dlx3b, dlx4b, jag1b, gal, ascl1a, mmp2, nr2f2, nr2f1b, dlx5a, grem2b, arhgap1, hgfa, dla, hoxd4a, zbtb4, mlc1, sox5, hey1,
yap1, s1pr1, fgf10a, chd5, pcdh18b, barx1, itga8, sox9a, dcaf7, epha4a, sfrp5, fli1, canx, cdh2, slc4a4a, jdp2b, hes1, pdgfra, foxc1b, gbx2, cyp26b1, ednraa, mdka, crabp2a, s100b,
jun, ebf2, fosab, fabp7a, nog2, mmp14b, pax9, prdx1, notch3, flot2a, gsk3ba
